Organism: Homo sapiens
Source: Rat Genome Database disease ontology annotations
Evidence codes: IAGP association of genotype and phenotype

Genes annotated directly (1):
- SLC30A7 (solute carrier family 30 member 7): IAGP from OMIM; IAGP from ClinVar PMID:25741868

Disease: ZIEGLER-HUANG SYNDROME
This disease is a bone marrow failure syndrome characterized by severe growth retardation responsive to growth hormone treatment, testicular hypoplasia, and progressive bone marrow failure, with thrombocytopenia and macrocytosis developing in childhood.
Identifier: DOID:9007427
Synonyms: BMFS8; Bone Marrow Failure Syndrome 8; ZHS
Parent terms: is a testicular disease; is a Growth Disorders; is a Bone Marrow Failure Disorders
